Organism: Homo sapiens
Source: Gene Ontology annotations
Aspect: cellular component
Evidence codes: IEA electronic annotation; ISS sequence or structural similarity

Genes annotated directly (3):
- BRSK1 (BR serine/threonine kinase 1): located in, ISS (part of hippocampal neuron); IEA
- BRSK2 (BR serine/threonine kinase 2): located in, ISS (part of hippocampal neuron)
- KIF5C (kinesin family member 5C): located in, ISS (part of hippocampal neuron); IEA

Further genes annotated to more specific terms (274):
AAK1, ABI1, ABITRAM, ABL1, ACTB, ACTG1, ADCY10, ADGRL1, ADORA1, ADRA2A, ALS2, AMFR, ANG, AP1S1, AP3D1, APBB1, APBB2, APP, ARHGAP4, ARPC3, ATCAY, AUTS2, BASP1, BIN1, BLOC1S6,
BOC, C9orf72, CABP4, CAD, CALB1, CALB2, CALM1, CALM2, CALM3, CASR, CBARP, CBL, CCDC120, CD2AP, CDH8, CDK5, CDK5R1, CDK5R2, CDKL5, CFL1, CHRM1, CIB1, CLASP2, CNGB1, CNR1,
COBL, COPA, COPG2, CPEB4, CPLX1, CPLX2, CPLX3, CPLX4, CRHBP, CRHR2, CRMP1, CRTAC1, CSNK1E, CTSZ, CTTN, CXADR, CYTH2, DBN1, DCTN2, DISC1, DNM2, DOCK7, DPYSL3, DRD2, DSCAM,
DTNBP1, DVL1, ELAVL4, ELK1, ENO2, EPHA4, EPS8, ERC2, EXOC3, EXOC4, EXOC6, EXOC7, EXOC8, FEZ1, FGF13, FKBP15, FKBP4, FLNA, FLRT3, FMR1, FRMD7, FSCN1, FSCN3, GAD1, GAP43,
GDPD5, GHRH, GIT1, GNRH1, GOT1, GPER1, GPM6A, GPRIN1, GRIK2, GRIK3, GRIN1, GSK3B, HAP1, HCN1, HSP90AA1, HSP90AB1, IGF2BP1, IGHMBP2, IGSF3, INPP5J, ITGA2, ITGA4, ITSN1, KATNB1, KCNA1,
KCNA2, KCNA6, KCNAB2, KCNC1, KCNC2, KCNC3, KCNC4, KCNK2, KIF20B, KIF21A, KIF21B, KLC1, L1CAM, LAMP5, LMTK2, LRIG2, LRRK2, LRRTM1, MAP1B, MAP2, MAP3K12, MAPK8IP1, MAPK8IP3, MAPT, MICAL1,
MPP4, MYH10, MYH14, MYO5A, MYO9A, NAPA, NAPB, NDRG2, NECTIN1, NEFL, NGEF, NGFR, NMU, NOS1, NPFF, NPY, NRSN1, NRXN1, NTRK2, NTS, NTSR1, OLFM1, OPHN1, OPRD1, OPRK1,
OTX2, OXT, PACSIN1, PAFAH1B1, PALLD, PCDHGB1, PENK, PINK1, PPFIA1, PPP1R9B, PREX1, PRKCB, PRKCG, PRKN, PRNP, PRRT2, PRSS12, PSEN1, PTBP2, PTCH1, PTK2B, PTPRN, PTPRO, PTPRS, RAB3A,
RAB5A, RAC3, RASGRF1, ROR1, RTN4R, RUFY3, SCGN, SCN11A, SCN9A, SEPTIN6, SETX, SHANK2, SHTN1, SIGMAR1, SIRT2, SLC17A8, SLC18A1, SLC18A2, SLC18A3, SLC1A1, SLC2A13, SLC32A1, SLC4A10, SLC4A8, SLC6A3,
SLC8A1, SLC8A2, SLC8A3, SNAP25, SNCA, SNCB, SNCG, SRSF10, SSH1, STMN2, STMN3, STMN4, STX3, SYAP1, SYNJ1, SYP, TACR3, TANC1, TAOK2, TBC1D24, TENM2, THY1, TIAM2, TNN, TOR1A,
TPBG, TPRG1L, TRAK1, TRAK2, TRPC5, TRPV2, TRPV4, TSHZ3, TSPOAP1, TUBB3, TWF2, UCN, UCN3, UNC13A, UNC13B, UNC13C, UNC5C, USH2A, USP9X, WDR47, WHRN, ZFYVE27, ZNF804A, ZPR1

GO term: distal axon
That part of an axon close to and including the growth cone or the axon terminus.
Identifier: GO:0150034
Synonyms: distal part of axon; distal part of the axon
Parent terms: is a cellular anatomical structure; part of axon
Child terms with annotated genes: growth cone (168); axon terminus (114)
